Spinal vestibular nucleus
Mus musculus (genes given as human orthologs), Harmonizome dataset Allen Brain Atlas Adult Mouse Brain Tissue Gene Expression Profiles

Set type: tissue
Association: gene-tissue associations by differential expression of gene across tissues
Measurement: gene expression by in situ hybridization

High expression (544):
RGP1 SALL4 GLS2 C1R MVB12B ZBTB18 TRIM72 NSD1 KIF3B UBE2R2 FBXL8 MS4A5 LRRC3C FUT9 PTRHD1 SMIM19 DDX52 RUVBL2 SMAD6 GGA3 CPEB3 NOD1 NICN1 TMEM102 SS18L2
ZNF367 SIGLEC8 MRPL34 POM121L2 MRPL52 NEK9 FGD1 ZFAND1 OSM STK31 RNF34 FOXR1 NAALADL1 SAA2-SAA4 USP8 TRMU KRT73 OCEL1 WTAP INSR ZCCHC2 QTGAL C1QBP KLB BLOC1S5
KCNJ1 LRRC52 SPATA21 TLK2 SLC37A4 KBTBD3 TIMM21 GPATCH11 MSANTD3 DDX49 TMEM106A KCND1 ELMOD2 B9D1 MRPL10 C3orf62 SCGB3A1 MMP2 DMGDH ST13 VAMP8 MOB2 HPD SEC14L4 ITGAX
PRSS58 CCDC42 MRPS9 KIF2B ENO3 TTK FANCM SLC22A15 LPCAT2 TYMS SLC2A9 LRR1 OSBPL7 MPC1 MRE11 SFTPC OGDH CCDC174 MRPL54 RDH14 EXOC3L1 ODF1 PTGER1 DMXL1 FBXO7
ACAD9 ESRRG ZNF354B NDUFA10 ZNF444 DUSP28 GPR107 PLEKHG4 GATA1 IL1A HTRA2 CCDC38 LDAH TMEM80 EIF5B JAKMIP2 EXOC2 ACOT4 ADAMTS3 UFSP2 PRKAG1 TAS2R1 DNAJB14 MUTYH CCDC121
KNOP1 KDM6B WARS1 NIPAL1 CHPF SPAG4 PIGO NPB GMPR AGAP1 CDKL1 RASSF4 SP7 NR1H2 QTRT2 ITPR2 DRC2 OR10W1 FMO3 ZIK1 MTERF3 HAT1 KIAA2013 RRAGB FES
SLC25A25 SFR1 FKBP2 SEC23IP AEN ADPRM ATP23 DCAF15 SMCO2 GET3 MVB12A HECTD1 NXPE2 OVCH2 OR3A3 LYSMD1 SIX6 GPR157 ATG2A MORF4L1 AHCYL1 LRBA FBXO5 MRS2 UBR1
CCDC68 NIF3L1 FGF16 STAM SENP5 ATP6V1G3 PARP2 MARK1 CLDN14 WWOX TNFAIP3 KCNJ11 SLC36A1 PGP MPC2 HELQ RWDD1 PHKG2 GPR143 BABAM1 LRPPRC SQSTM1 CNNM2 INTS6L TTC33
ZNF704 TSEN54 GMNN DCUN1D4 PRXL2A NSRP1 PJVK KIFC3 ARL4C CABLES2 PLEKHN1 LRRC47 PLPP5 SLC29A2 SIK3 CD151 LIPF MRPL20 OGDHL KCNH2 PIGG ADAM32 MRPL22 SCRN2 NRL
RPAIN OR51E1 URB2 GSKIP EPHB2 LIG3 OR13G1 MGMT SELENOI EPC1 FDXR ZNF597 NAA50 DNMT3B GADD45GIP1 FSIP1 CAPRIN1 SLC25A33 NUFIP2 PDE12 ZBTB25 PDCD2L UQCR10 NOXRED1 SYMPK
MAP3K4 SHLD1 BTNL9 RIC3 CRYGN DAB2 ZDHHC3 NFKBID HIBCH NAF1 BRI3 LOC390937 GPR183 TMEM252 TMEM169 MYLK4 NDUFAB1 FITM2 ATXN10 TREX2 SUN2 SHROOM4 ZNF398 BICD2 ACBD3
KATNIP MRPS6 B3GALT5 HDHD3 HNF1A NT5C1A KLHL6 SCARF2 COG7 NAXE MSH2 APOL2 LRRCC1 PTPRCAP DDX10 GLIS2 MFAP1 S100A13 STPG3 BPNT1 RIIAD1 SLC35B4 DENR TYW2 TFIP11
RAB32 VWA2 COX5A TMEM87A LRRC26 RNF223 THNSL1 PTCD2 MORC2 IFNB1 TMEM126B IQGAP3 LRRC61 ARHGAP15 UMODL1 MRPL3 PCYOX1L CACNG7 ORC1 LYPLA1 MARF1 PLEKHM2 RFT1 STEAP1 ATF1
CTBS DCP2 MON1A WDR35 H2AZ2 GSDMD METTL4 ZNF326 RNASEH1 MGRN1 PITRM1 SLC60A2 MTO1 GTPBP3 MRPS10 ACYP2 TATDN1 FANCI TRAPPC8 NUAK2 SUCNR1 CEP152 SPDYA PAIP1 LYZL6
TXNRD1 TCIRG1 CAT CC2D1B COL14A1 COX17 IKBKG ZFP1 N4BP3 VSIG10 NDUFAF5 RP1 SELENOO TAMM41 DCUN1D5 VPS41 SMIM1 PRIMPOL AGTR2 SLC25A53 DNAJC12 CUEDC2 ANKRD9 TTC39B MFN2
LOC101928220 GLRA4 WNK1 PTH VDAC1 ARHGAP29 CD70 TBC1D2B DYNLT3 RLIM BMP10 POLR2F CCDC191 LAMTOR2 PPP2R2D CD2AP MRPS11 NSG1 KPNB1 C1QTNF12 GIMAP1-GIMAP5 TRMT1L IDH3B RADX SSUH2
BICDL1 HCFC1R1 RO60 FYTTD1 CCDC43 TRMT2B TMEM250 TTLL11 ASAH2 YTHDF3 ATP5F1C NECAP1 TRMT10C TCF23 CCDC126 NARS1 ZNF519 FLT4 KLF12 PGM5 FERMT3 CPEB2 NRG3 R3HDML PTGES3
MYO6 PHF1 ELOVL5 FCHSD1 VGLL1 BRS3 TCAF2 CYGB POLDIP3 UROS FARSB NFATC2 RAB4B SLC16A1 FMR1 ARL6IP6 EPM2A KCNRG DDX51 PSMD1 NDUFB2 PHF21A ZNF787 CACNA1S LRRFIP1
DHRS13 MEP1B MRPL46 PPA1 NUCB1 BTBD2 OSGEPL1 ZNF8 GCDH AKR1E2 TMEM151B NAALAD2 RPL14 TIGD4 GGPS1 ASB10 MYO5C INO80D STEAP2 TNKS PIKFYVE NABP1 EIF3J KYAT3 ZDHHC1
ARHGEF11 VWA8 EPHA10 GPR180 PALS1 GULP1 CNDP2 IDI1 NEUROG3 LSM3 ERAL1 XAF1 TLR5 RASEF LRRC75B GNE GALNT12 HCCS IGSF23 LDHC BPIFC YIF1B TIMM9 DRG1 PFKFB3
KMT5A DIPK1A TULP1 DACH2 EDA2R GTPBP10 ENPEP BPHL MAP2K7 ZNF707 C9orf50 ATG3 COG6 ITGA9 SCAMP1 LTAP1 ASTE1 NT5C3B CDCP1 FAM228A MECOM ABCA5 NR2C2AP MRPL47 USP20
DEXI RNMT MECR TRADD PANK4 LARP7 HIRA FGFR2 RHOF CAPRIN2 EDEM3 RPP30 PKP1 HEMK2 CIAPIN1 CCDC85B GIP UBFD1 KCNAB3

Low expression (361):
PSMB8, ENOX1, MED7, NEMP1, HYAL1, TXNDC11, UCMA, MCM3, CRY2, LLGL2, PDLIM5, CLDN8, LRRC40, FCER2, SEC63, FBXL6, SLTM, LIX1, PELI1, PLOD2, PGM2, CST11, EDDM3B, SNRNP70, SMPD4,
DPH6, SPINDOC, RTCB, SERPINB13, COL18A1, TSPAN10, GCH1, CALHM5, EIF4EBP1, PARD3, DAB1, CINP, KCNG3, THAP1, PYGM, AP5M1, COMMD3-BMI1, PLIN2, SHMT1, SLC36A2, POU2F1, CCN4, ARR3, KMT5C, SAR1A,
UBE2G2, XPO1, FBP2, LYPLAL1, BTNL2, IL13RA1, TM7SF3, SMTNL2, BTBD3, OR4K2, RAG1, IYD, TRPS1, RAMP1, EIF4ENIF1, MTMR9, MMP17, CLDN18, KLK12, NCK2, DMBT1, RTN4RL1, GNPAT, VSIR, RFLNB,
CXCL13, P3H3, LRRC3B, SSR3, TRIB3, VPS28, BPIFB3, ARID1B, CCNG1, ARPC1B, CBR3, RNPC3, FERMT1, BCAT2, ARX, DNMT3L, DGKG, CMSS1, BSPRY, PIP5K1B, ULBP1, SLX9, CLYBL, CLDN6, CNOT6L,
MAS1, XYLT2, C1D, GFPT2, TRPC7, TOP2A, WDHD1, ATP11B, ALG3, MBL2, HOOK1, PROC, PRDM9, GRHL1, BPIFB4, FAH, WDR5, KDM4B, CLEC1B, RFC3, TGM4, C19orf47, EXOC6, SLC25A35, PPRC1,
TMEM185B, SLCO2A1, FOXG1, RPAP2, RNF183, RORB, CYB5B, KRT81, DDIAS, NR4A1, REEP3, PLAC1, CD300E, OSGEP, ANXA13, LIPG, LGR6, CHRM4, RELL1, EFCAB6, CD300LB, PCDH18, ZNF496, NCOR1, RAD54B,
MARCKSL1, SPATA2, MANSC1, ZC3H10, MYOD1, FOXD1, GTF3C5, LSM11, MIMS2, GUCY2F, UHRF1, RSBN1, PSAPL1, PNLIPRP2, KRI1, SH3BP2, IFT54, RPS15, POMC, TMEM95, TOP2B, RNF2, POGLUT2, FKBP10, PRR14,
DCTN6, NR3C1, PIK3R5, CRABP2, ARF3, MARVELD1, POLR3H, CRIP3, CASP7, LCN2, ZIC2, GIN1, EGLN2, MGAT1, ADAM21, CDC42EP2, GHRHR, PEX12, CCNB1, ZNF644, RFX3, IL17B, C3AR1, CDC6, RASSF1,
LHX2, CRIM1, TGFB1I1, GOLGA2, THPO, PCSK1, SH3RF3, FCSK, TRIB2, IFT38, PARP8, TMC2, ARPP21, TMEM248, FJX1, ANAPC16, VIPR2, PDE4B, IL10RB, QPCT, DSG1, TBC1D16, TLCD4, GCAT, EFNA5,
AIPL1, DHFR, CCL24, KLF4, TMEM144, NNMT, CDCA3, MYCBPAP, NUPR1, LDLRAD3, RAB5C, FCGR1A, ZNF354A, TENM4, GBP5, FBLN2, ASPDH, KCNQ5, TP53RK, YIPF5, CRNKL1, PCDHGA12, USP21, CD79A, CNIH3,
MYD88, EIF3M, MACROH2A1, CCDC15, NOX4, KANSL1, CD86, P2RY12, CYP1A1, MTERF4, WFDC1, LYZL1, CLMN, CPNE5, PPP1R27, HRAS, MARCHF3, TSSK2, TMC6, PLEKHA2, SLC6A6, MRNIP, MBTD1, CFL1, JARID2,
FOS, KMO, BCL2L2, AADAC, TOMM6, CYP21A2, RFX1, OAF, SDCCAG8, HERC1, REG3G, MAOB, MTIF2, GARNL3, TREM1, MLF2, VKORC1, PSME1, ARID3B, FYN, DKKL1, FBXW4, CCL5, ARG2, SOX4,
EMC3, CCSAP, CYB561D1, TWF2, KCNB1, MYT1L, OSBPL3, NXPH3, MIOS, GRIN3B, SECISBP2L, LRRC10, ZNF778, SOX2, DPAGT1, ERG, PQBP1, FLRT3, ADCY6, SLC9A9, NELL2, GMEB1, ZFP42, RMND1, DYNC1LI1,
CAPN13, CRADD, PRR9, CUTC, SLC49A4, HSH2D, PNRC2, SSH2, GAS2L3, FZD2, PDX1, FGD6, CHODL, ASIC2, CSTF3, CRTC2, ASIC3, EMC2, RPS21, PRKX, CDK20, NHLRC3, FRZB, ARHGAP17, TTLL3,
NEDD8, BHLHA15, TAF12, LRATD1, EFNA1, HSD17B10, EVA1C, DOT1L, COMMD10, SMC4, CCDC125
